# colonic cancer cell

Organism: Homo sapiens
Source: Harmonizome dataset TISSUES Text-mining Tissue Protein Expression Evidence Scores
Set type: tissue
Association: protein-tissue associations from automated text-mining of biomedical literature
Measurement: association by text-mining

A malignant tumour arising from the inner wall of the large intestine. (BRENDA Tissue and Enzyme Source Ontology, BTO_0000586)

Genes (1641):
TP53, BAX, CALCOCO2, CASP3, CDKN1A, TYMS, CCND1, AKT1, PTGS2, TNFSF10, CDH1, BIRC5, CA7, CASP8, BCL2L1, CASP9, EGFR, HNF4A, HRAS, KRAS, CD44, PARP1, MMP7, NRAS, TOP1,
HDAC9, JUN, ANXA5, SRC, CCNB1, CDK2, CDK4, MUC2, PROM1, XIAP, VDR, ABCB1, CHEK1, MMP2, TNFRSF10B, FN1, MMP9, SELE, RNF220, NME9, FASLG, CDX2, TGFB1, APC, CTNNB1,
NQO1, PCNA, PPARG, MTOR, ZBTB10, CDC25C, DNMT1, STAT3, IGF1R, AIFM1, HIF1A, PLAU, HDAC1, SPACA5, CDKN1B, AXIN1, MLH1, ST6GAL1, GAST, CEACAM5, TNF, VEGFA, DIABLO, MDM2, GDF15,
SMAD4, ODC1, LGALS3, CDX1, IGF1, FADD, PDCD4, KLF4, PTEN, HSP90AA1, ABCG2, PXN, MAPK8, H2AX, GSK3B, BBC3, ATM, BIRC2, CBS, CASP7, LGR5, RAC1, TYMP, DDIT3, ERBB2,
MUC1, MET, SIAH1, MIR21, RAC3, GSTA1, ZEB1, H3-7, MAPK3, BCL2, H3-3B, H3-3A, CAV1, LEF1, GSTA4, GSTA2, KRT23, CDK1, GSTA3, HDAC3, MIR145, EPCAM, TNFRSF10A, DNMT3B, METAP1D,
CDKN2A, CASP2, CSK, CCKBR, ERBB3, BECN1, HSPA4, EIF2AK3, CDC25A, XAF1, GPR15LG, PIK3CA, NFKBIA, SI, ALPG, CEACAM6, AREG, ALPP, ZHX2, CDK6, KRT20, IL1B, ALPL, AXIN2, HDAC2,
FOS, CRYZ, ABCC3, ICAM1, ELAVL1, MAPK14, GLB1, CDHR2, BIRC7, NOX1, ITGB4, FOSL1, TNFRSF10D, ATF3, GPA33, MS4A12, BCL2L11, UBXN2A, ENPP7, CXCL8, DNTT, VIP, PRKDC, IFNA1, ARHGAP11A,
USP46, PRDX5, LGALS7, KDM1A, ESR2, TMEM147, RPS6KA4, SDC2, BNIP3, ALOX5, HAS3, BIRC3, IGFBP4, IL2, GLI1, DKK4, TERT, CLDN7, PAK4, ALPI, KLF5, MSH2, IGHV3-30, STAT1, CAT,
CTU1, SP1, B4GALNT3, FUT3, ZNF143, DPP4, APAF1, PLK1, ANAPC10, FUT6, CHRM3, E2F4, CEACAM1, HPSE, MUC5B, UPRT, DHFR, RCC2, CASR, XPO1, NR1I2, USP7, HGF, SAT1, CLDN1,
UVRAG, GPR137, GADD45A, F2RL1, WNT3A, PHLPP1, ST3GAL1, MGAT5, RNF43, DACH1, PTGER4, TIAM1, ISCU, SREK1IP1, IGFBP6, SPHK1, ETS1, URI1, ESR1, C19orf48P, KDM4D, XBP1, CTSB, SLC44A4, CDC42,
IL32, PTPN11, DYRK1B, TNFRSF1A, IL6, NTS, TIMP1, ITGA2, FZD7, EGR1, CASP6, DIXDC1, AKR1B10, NOXA1, MAP1LC3B, CXCR4, CLEC19A, PLG, ATG7, PPARA, MYC, MIR22, PMS1, SPRY2, CASP10,
IER5L, NXPE4, TIMP2, DESI2, AKR1B1, ATG5, YBX1, DPYD, ALB, HAS2, CTTN, CARD17P, SESN2, FLT1, CFLAR, KRT18, LOX, CDC23, KLK6, RPS6KB1, AURKB, UGT1A10, GSTP1, RHOB, TFF3,
CTNND1, GLI2, TBX1, CST1, BSG, FGF2, SELENOF, CXCL12, STAT6, MUC3A, EIF4E, KDR, FUT2, SELP, IQGAP1, PLAAT2, ACTB, PTPN12, HBEGF, PRKN, CTNNA1, S100A4, SLC35A2, TSPAN8, SP3,
PIGR, TMPRSS4, MUC13, FEM1B, KDM4C, CDCP1, NLK, SFN, SPHK2, RNF14, ACTG1, FPGS, HINT1, GRPR, PLK2, ENDOG, IL4, FAM161B, JUND, IRF1, TF, MAP4, ITGB6, ANG, KLK14,
SNAI2, MRE11, SRSF3, METAP1, MIR186, HDAC8, EZH2, PPIL1, HMOX1, CYP27B1, HIPK2, PTPA, PPIG, KIAA0753, VCAM1, SP4, TLE6, IGF2, GRP, MFAP3L, FSCN1, CSE1L, ASTE1, WEE1, NFE2L2,
LRATD1, SLC25A26, CLK4, PPARD, TM7SF3, NEU3, MIR203A, KDM4B, YES1, VCL, CERS6, CST5, EIF3B, FAM133A, YWHAE, ITGA9, SERPINB5, GART, RBM3, CYP2W1, EPHB2, TRAP1, CASP5, SKP2, KCNG1,
DECR1, TOP2B, CIP2A, HMGB1, TGFBR2, ITGB1, PRRG1, TAX1BP3, UGT1A8, SOD2, CD4, SUSD6, SNAI1, TNS4, SELL, INS, BCL9L, DCLK1, IL17C, HSP90B1, CCNB2, GAPDH, OSGIN2, MVP, ERCC1,
MIR31, LGALS4, SDCBP2, RUNX3, IFNB1, CSF2, PTPN13, MMP1, JAK2, CEMIP, COL18A1, UGT1A9, UGT1A1, SPANXB1, HMGCR, RPSA, VANGL1, DLC1, DNAH8, CSN1S1, ZEB2, SEBOX, BMF, MED8, RFFL,
LEP, CSGALNACT1, CSNK2A1, TMSB4X, TM4SF5, DTL, EZR, LPAR2, GMDS, ANXA2, TENT4A, FURIN, ATP5IF1, COL12A1, PHLPP2, ABCC1, CES2, EIF4EBP1, ITGA5, YPEL3, CYP1A1, CXCR2, EIF3CL, PTPRD, IL26,
LGALS3BP, GCSH, PDRG1, H3-4, HK2, AURKA, PMS2, DPY19L1, IGFBP2, UPP1, CHKA, TOP3A, MCRIP2, HLA-B, BCL9, MRPS31, B3GAT2, CASP4, JUP, DDB2, RRM2B, ATF4, RB1, GGT1, BAK1,
TRPV6, TGFB2, PAK1, NEU4, NOTCH1, ATF2, NHERF2, MAN1A2, DNAJB8, ADAMTS19, SNW1, EIF2S1, SRSF6, NR1H4, IL15, HBA1, MMP25, CENPW, CLIC1, TLR4, PPP2CA, CDK7, SART3, SLC51B, MAP2K4,
AK6, FAM3D, TSPO, CALM2, CALM3, BTG3, GPR132, CALM1, HLA-A, ISX, SPINK4, RPTOR, S100P, HBA2, ATR, CLDN4, CELF2, VSIR, CRADD, MIR17, PLAC8, SQSTM1, RAP1GAP, CDH2, BAG3,
FASN, GPR176, PKM, SULT1C3, COX5B, LGALS1, TNIK, SLC16A1, IL22RA1, PRKAR2B, SMAD2, RETREG1, STYK1, MLF2, OLA1, FBXW7, CREB1, AHR, MACC1, ENC1, HACD3, LCT, HPD, REV3L, FAM3B,
RHBDD1, CCND3, RIPK1, UBE2S, IGFBP3, DKK1, M6PR, NPM1, TNFRSF25, F2, FEN1, CTBP2, ARHGEF1, PPP1R1C, UHRF1, CYP3A4, PTPN3, AKT2, SIK1, DUSP6, RHOBTB1, MT1F, IRS1, CDC14B, GSTT2,
DNMT3A, SPN, RARB, MED1, SH3PXD2B, BTRC, SLC2A1, FOXO4, PTGS1, NONO, TLE1, GSTT2B, PDCD7, B3GNT7, MAPK9, MUC15, SRSF10, METAP2, EIF3C, HDGF, MSH6, GLI3, STARD13, ITPRID2, RAD51,
DSC2, MAP2, CCNE2, TXN, BUB1B, BMI1, ETV4, MAT2A, TJP1, PAGE5, RALY, PSMC6, THBS1, ADAM10, PFKFB3, EGLN1, DUSP11, PIP4K2B, GPX1, KEAP1, HMGN2, GPX2, DCN, HPGDS, GRK5,
LIN28B, RABGAP1, ITGAV, ITGB8, PAOX, SOX2, SPANXA1, SPANXA2, ITGAL, B3GALT1, CFTR, CREB5, TAF1B, PLAT, PRF1, BRAF, ING5, FGF19, ATG10, XAGE2, ITGA6, EPHA2, CEACAM7, GUCY2C, TYRO3,
SIRT1, VAV2, TEX15, KRT24, JAK1, GPX4, EIF4H, PLK3, ZG16B, MSH3, ITGB7, HDAC6, DEFB104B, MUC6, BCL2L15, PLD2, ITGB3BP, MCM10, TBPL1, NOB1, ATP7A, L1CAM, SMAD3, MAPT, FBXL3,
DNAJC10, ZBTB4, FYN, USP11, MBTPS1, PTHLH, AGGF1, HYCC1, ADAMTS17, ROR2, ATIC, TEK, HOXB9, RECK, GSTA5, NTN4, USHBP1, DHODH, HECA, RACK1, CHSY1, H2BC26, H2BC18, RPS15A, H2BC9,
MBD4, PRKG2, RHBDF1, SPINK1, H2BC5, SIRT6, CDK8, STEAP2, F3, TCFL5, PPID, FUT7, SENP1, IKBKB, ATOX1, H2BC1, SOX4, WNK2, MTSS1, IGFBP7, CYP24A1, SLC51A, FJX1, MIF, ADORA3,
SESN3, PRKD1, CDT1, BAG1, APCDD1, FUT4, MIR346, MIR19A, ARHGEF28, E2F7, CLCN4, CXCL3, CD9, ILK, H2BC7, H2BC4, AKAP8L, KAT5, MMP14, DTYMK, H4C3, H4C2, H4C1, H4C6, H4C5,
H4C4, H4C12, H4C11, H4C9, H4C8, H4C15, LAMP1, H4C14, ACACA, EPHA1, BCLAF1, H4C13, FGF1, H4C16, WNT1, FAXDC2, NOXO1, CHSY3, NME4, MFF, LTF, OCLN, NUAK1, ABCC2, MRPS7,
SYNE1, UGT1A6, MX1, SRSF1, FMNL2, CHPF, TLR5, SLC15A1, CCL20, NPC1L1, NTSR1, TFRC, SLC22A1, NR1I3, APOB, ABCC4, MGMT, SLCO2B1, CD55, GPLD1, FTH1, SLC26A3, HEPH, CA9, SLC11A2,
UBE2Q1, ANPEP, SLC36A1, UGT1A3, FTL, HNF1A, UBE2Q2, MUC4, SLCO6A1, CDH17, UCK2, UGT1A5, ACSL5, SLCO1B3, DEFB4A, TLR2, B4GALNT2, RPUSD2, UGT1A7, ST14, LPA, SLC10A2, MYLK, ST3GAL3, RBP2,
STX1A, SLC19A3, STX2, TJP2, TOLLIP, MYLK3, UCK1, UCKL1, ST8SIA2, AKAP12, SLC2A2, LRRC24, MIR32, ING3, MTTP, PRODH, CXCL10, PCSK7, CYP1A2, KCNN4, CLDN3, CD24, TFF2, APOA1, RGS19,
MIR221, PCSK6, ADHFE1, TNFRSF12A, MUC17, TOB1, TXNRD1, UGT1A4, SLC2A5, ABCA1, FOLR1, GATA6, CYBRD1, IL1A, SLC46A1, SLC5A6, CD79A, GSTM2, MARVELD2, SLCO1B1, RNGTT, MFGE8, RXRA, PBK, MMP10,
LALBA, NOD2, RHAG, SREBF2, MIR192, KHSRP, TAP1, SLC39A4, TRIM41, TFF1, FGF7, NHERF1, CD86, APOA4, KRT8, SENP2, ELANE, RELA, LRRC25, DUT, LGALS8, SLC40A1, ZNF703, GPX5, CLDN8,
TCN2, HNF1B, LY96, HPGD, FABP6, S100G, PCCA, BNIP3L, MUC12, XRCC6, SMS, FABP2, SESN1, FRAT1, AKR1C1, TTYH2, CD82, SYMPK, NPR1, TFIP11, TCF7L2, SELENOS, SCARB1, RNH1, SMUG1,
PCSK9, THSD1, VEGFC, TNNI3, DR1, HAMP, LTBR, STX3, NOS2, CBL, PHB2, CXADR, CEL, SST, TJP3, SULT1A1, FCGRT, CCL2, TRMT9B, MIR133B, SLC6A6, SLFN12, HSPA9, PLS1, SLC9A3,
FXYD3, C2orf68, SLC19A2, SULT1A4, TK1, NR3C1, SSUH2, IFNGR1, XAGE1B, IL13, NFIB, DCK, SLC26A6, APOC3, TGM2, MYO5B, PDCL2, PRDX1, UGT2B7, SLC30A5, LAP3, SAMD14, SLCO1A2, PTPN1, CDH22,
NKD2, CYP1B1, MYO18B, NFIA, C1GALT1, GUK1, SOAT2, GPR35, CALB2, SLC5A11, UGT2B4, ABCC13, DTX1, NFIC, NFIX, SLC23A1, ABCG8, NDUFC2, CD320, CYP2D7, FOLR2, MTDH, CAMP, CANX, PRAG1,
CYP2D6, CBLIF, CGN, SARS1, MT1G, ABCG5, RPL29, TOX, MYD88, SULT1A2, SLC60A2, MIR215, FBXO17, HSD11B2, OLFM4, GOT2, PI3, SLC10A3, TFB1M, ENSA, CLDN2, CYP2C19, SLC25A16, SNX1, CCNB1IP1,
F11R, SULT1A3, CTSD, CHFR, SLC16A5, ING1, CCNG2, IFNA2, CDC25B, PDZK1, FUT1, USF2, PTK2, EEA1, CYP2B6, ROCK1, SLC30A1, ACTA1, SLC39A1, SLC31A1, POR, CRB3, NHERF4, CILK1, LASP1,
FZD10, PKN1, MAP3K20, HFE, TLR3, SUMF2, ADRA2A, MGAM, LAMP2, NFKBIE, CHRDL1, ACTN4, HSPD1, ASCC3, SLC1A5, SLC34A2, CYP2C9, UMPS, MAN1A1, CD58, RNF125, MEP1A, SLC16A4, HDAC11, MELK,
TFB2M, DUOX2, NBPF10, TPT1, PPP1R15A, TNS1, DNAJB7, HGS, EPHB4, WIF1, CPA1, GAL3ST2, USF1, SPINT1, CHST5, GPR39, GUSB, CCR6, SLCO3A1, PATJ, DHDH, SOCS3, IP6K3, RBP1, PITRM1,
PCBP4, SNAP23, TMEM8B, RNASEH2A, ATG16L1, STARD7, CLIC5, PUF60, HNRNPM, SMPD1, PNLIP, TMPRSS15, DSG2, AQP3, ASCL2, MX2, TKT, SERPINB1, ATP8B1, AKR1C2, RGPD1, P2RY2, CTSS, AKR1C4, PLCG1,
SYTL5, ACE2, DUOX1, SLC6A4, CBR3, CES1, STC1, CLDN5, POU2AF3, MT1X, PTP4A3, LGALS9, CXCL1, REPS1, TP53TG3, GATA5, CAPZA1, YBX3, AMD1, MIR26B, MAP7, RTEL1, SLC52A3, HMGA2, ST3GAL4,
ZDHHC1, CP, RAC2, PIK3R3, WNT5A, MSN, MGAT3, TRPV5, CXCR1, TLR9, GSR, ODAD3, CDK15, ANAPC5, CD59, SLC27A4, MARVELD3, DGCR8, SULT1C2, MAEL, ST6GALNAC1, NUCLEOLIN, ABCB4, FHL2, RNASET2,
SLC30A4, CIAPIN1, NDUFA13, PGLYRP3, LTB4R, HSD17B6, EEF1A1, SFRP2, RETNLB, ROCK1P1, SLC15A4, MAP3K21, COLCA1, POU2AF2, NCAM1, TUBA1A, SREBF1, RDX, TCN1, ARSH, NMT1, SNCG, STRADB, SAP30BP, LMNB1,
ACE, NOCT, STXBP2, AFAP1L2, INSR, MCRS1, ARL3, BTBD3, LPAR5, B2M, LAMB2, UFD1, APOA2, BRD8, GTSE1, SLC29A1, DIS3, GCG, GLS, RAB8A, TAGLN, ZDHHC9, POF1B, MT2A, CDK2AP1,
ANGPTL4, ATP2C1, GIPC2, ARHGDIB, RAB22A, IGF2R, SLC43A2, BBS9, PYGB, ADSL, PYGL, LYZ, NANOG, FRMPD2, ELMO3, SUMO1, SLC5A1, PYGM, KLRK1, ADAM17, ABCG1, LPAR4, CTHRC1, MST1, SCNN1A,
KDM3A, RNF26, PLA2G1B, GSTM5, SELENOH, CNR1, TNC, PTTG1, CHI3L1, IMP3, PLEKHG6, REG4, GLS2, MIR27B, STON1, ADA, TNFRSF6B, SULT2A1, GATA4, NDRG1, MLKL, UBN1, ANXA4, DEFB1, NOTO,
ADCY2, TNFRSF9, IPCEF1, FLOT1, NEK2, NR0B2, DVL1, GCLC, IFNG, RAB6A, ABCB11, BIK, SEC23IP, CD46, UGT2B15, ATP2A3, CADM1, GPR162, HSF1, APRT, SMO, CCK, PTK6, RFC5, RIPK3,
POLI, FGFR4, RRM2, E2F3, CA4, SORT1, SLC22A8, HMX2, CMPK1, CASK, CLPP, FGFR2, GAA, SLC52A1, BCKDHB, LDLR, CDC20, ADAM19, RNASE1, ZNF148, CYP2C8, MIR214, CYP26A1, TAF12, SEMA4F,
FOXM1, SLC6A1, CAMK2N2, NKD1, HHIP, DEFA6, PTGDR, C3, IFT38, ACTN1, TPGS2, AKR1C3, SLC22A3, IRAK2, APOL6, NANOS1, UGCG, SCNN1G, ONECUT1, PIK3CG, CD226, TXNDC17, OGT, KRT19, CALB1,
HSPA1A, PYCR1, ERVW-1, WNT2B, CAB39, TRIB3, UGT2A3, RFLNA, GADD45B, COPS5, USP5, DKK3, APOE, TRRAP, SDHAF2, QTRT1, RBMX, ABCC5, SCGB1D1, HDAC4, HSPA8, REL, NFE2L3, MBL2, UBE2H,
GRB2, SUFU, FHIT, CCNE1, ST3GAL2, SLC12A1, BRS3, RGCC, AXL, KCNQ1, PGM1, CENPF, DNM2, SPP1, CHD5, RFC3, SFRP1, OSBPL1A, CD80, CD63, IL10, ACVR2A, RFC4, BRCA1, ST6GALNAC3,
NLRC4, SEPHS2, MRC2, ART1, MAGEB2, GZMB, SATB1, SFRP5, SDF4, TNFRSF1B, NDRG2, CORO2A, RAB2B, TDRD1, PSMA5, SLC5A5, APOBEC1, PINX1, RBCK1, KIF11, UPB1, MIR93, TANK, TEX2, CEP55,
SGK1, DDX5, CTRL, CYP2F1, AGR2, PON2, ZFYVE9, ADRM1, PPP1R12A, ACO1, PTGES, P2RY4, ERN2, CTCF, SYNJ2BP, PIP, SLC13A2, TCF12, OMG, MYO9A, FAM13A, SLC16A3, FUBP1, TRAK1, ITGA1,
TNFRSF19, FGFR3, GINS4, P4HB, LDHA, MUTYH, HSP90AB1, CDH3, ID2, MCM3, PYY, CTPS2, GUCA2B, TYR, CD34, RELB, RIN1, MAGEA12, SRPK1, ABCA2, MED19, MPP3, SDC1, FARSB, CDKN2B,
S100A10, MYO6, DAP, C1GALT1C1, PRDM2, PRNP, HTRA2, MAP2K1, LTA4H, MAP3K1, AKT3, GAL3ST4, BEST4, GAL3ST3, CT45A1, RAD50, PLP2, TRAF3, NR2F6, NUBP1, NSL1, PRPS2, BNIP2, ITGA3, SELENOW,
CHMP2A, FGF18, SLC29A2, GML, TRADD, COX6B1, TFAP2A, GOLGA5, HNRNPK, CEACAM8, DDX6, ACKR3, UBR2, EIF5A, MYBL2, RALBP1, ZNF304, PCNP, TCF7, DEAF1, CCNY, TPTE, RIPK2, NECTIN4, PSMB6,
HLA-DRB5, RPL22, RAB25, CDC16, HLA-C, SIGLEC11, TLCD5, CLCA1, PF4V1, GAGE1, LMO7, RCCD1, ZBTB7A, TKTL1, AGFG1, BUB1, ANGPT2, SETD1A, KHK, CALR, ABCA10, TPX2, IRAG2, MTO1, MARCKSL1,
NPR2, KCNE3, STK3, PA2G4, SRSF2, JAG1, PRSS8, MAT1A, GPR135, AAMP, CEBPG, KRT38, MEX3D, DLG1, TP73, SPIDR, RASSF1, FFAR2, TGFA, CALU, GLDN, ABCA9, UCHL3, CCT8, CTNNA3,
PRSS30P, SLC6A14, MYEOV, SNX18, GALNT1, TPM1, SELENOK, PON3, MIR15B, SLC15A2, HGFAC, TUB, FOXF1, PDGFRL, CLEC4G, ONECUT2, MZF1, HEMGN, NLRP6, LCP1, MIR191, KIF23, STK26, GAGE12G, CXCL5,
NEK8, GAGE12I, HK1, ABCA6, PPM1D, RPS27A, CARD16, CPA5, MIER1, ITGAM, FCGR3A, POLR3D, GPRASP3, AGO2, LRATD2, RPA2
